Organism: Sus scrofa
Source: Gene Ontology annotations
Aspect: biological process
Evidence codes: IEA electronic annotation

Genes annotated directly: involved in, IEA (4):
- DERA (deoxyribose-phosphate aldolase)
- NT5C (5', 3'-nucleotidase, cytosolic)
- NT5M (5',3'-nucleotidase, mitochondrial)
- SAMHD1 (SAM and HD domain containing deoxynucleoside triphosphate triphosphohydrolase 1)

GO term: deoxyribonucleotide catabolic process
The chemical reactions and pathways resulting in the breakdown of a deoxyribonucleotide, a compound consisting of deoxyribonucleoside (a base linked to a deoxyribose sugar) esterified with a phosphate group at either the 3' or 5'-hydroxyl group of the sugar.
Identifier: GO:0009264
Synonyms: deoxyribonucleotide breakdown; deoxyribonucleotide catabolism; deoxyribonucleotide degradation
Parent terms: is a catabolic process; is a deoxyribonucleotide metabolic process
